Organism: Homo sapiens
Source: Harmonizome dataset TISSUES Text-mining Tissue Protein Expression Evidence Scores
Set type: tissue
Association: protein-tissue associations from automated text-mining of biomedical literature
Measurement: association by text-mining

Genes (11):
- SIAH1 (siah E3 ubiquitin protein ligase 1)
- DEK (DEK proto-oncogene)
- MYBL2 (MYB proto-oncogene like 2)
- HNF4A (hepatocyte nuclear factor 4 alpha)
- RB1 (RB transcriptional corepressor 1)
- PTEN (phosphatase and tensin homolog)
- CDKN2A (cyclin dependent kinase inhibitor 2A)
- DNTT (DNA nucleotidylexotransferase)
- ANXA5 (annexin A5)
- CDH1 (cadherin 1)
- EGFR (epidermal growth factor receptor)

Set: oropharyngeal cancer cell
About 90% of oropharyngeal neoplasms are squamous cell carcinoma. Most patients complain of sore throat, otalgia or dysphagia; more advanced, invasive tumours may cause severe pain and trismus. (BRENDA Tissue and Enzyme Source Ontology, BTO_0005258)
